PD092212
Homo sapiens, Probes & Drugs

Targets (5):
- ADRA1A (adrenoceptor alpha 1A): cellular pActivity 7.87
- DRD2 (dopamine receptor D2): cellular pActivity 7.82
- HTR1A (5-hydroxytryptamine receptor 1A): biochemical pActivity 7.55
- HTR2A (5-hydroxytryptamine receptor 2A): cellular pActivity 8.52
- KCNH2 (potassium voltage-gated channel subfamily H member 2): cellular pActivity 6.71
